# BCL6B (BCL6B transcription repressor)

Organism: Homo sapiens
Source: ChEA3 tissue library, retina
Content: genes co-expressed with the factor in samples of this tissue

Co-expressed genes (300):
UBTFL1, RP11-339A11.1, CD34, TCHHL1, PECAM1, MTND6P16, TRBV29-1, OR13C7, ARHGEF15, MTCO2P5, IGHV3-50, MTCYBP17, ADGRE4P, MTND4LP5, GMFG, OR8K1, OR2T5, HNRNPA1P24, SPATA31D2P, OR10H4, MTCO3P38, MTATP6P7, PATE1, RP5-908D6.1, CUL4AP1,
RP11-483E23.2, CXCL9, SIGLEC17P, LCP2, MROH2B, MTND5P16, KRT76, MTCO1P51, RP3-393P12.1, GIMAP4, MTND1P28, NR5A2, THAP12P9, EIF4BP4, CDH5, GIMAP8, RP11-78H18.2, TRIM51, ADCY10, PEX12P1, ECSCR, FGR, OFD1P12Y, IL23R, MTND1P2,
MTCO2P21, ADGRF5, TARDBPP1, MTND2P32, AC026150.6, OR11J5P, HNRNPA3P8, RNASE9, RP11-35D5.4, RP11-325K19.3, OR1S2, IGHVII-51-2, LMO2, MTND4P8, OR5G4P, SLC25A36P1, AC007274.2, MTCO1P43, AC009313.2, OR4P4, AC073135.3, RP11-698E18.1, MTND2P20, MTCO3P7, RP11-5P18.3,
OR4M2, OR52J1P, OFD1P5Y, FAM197Y8, MARK2P10, MAB21L4, HNRNPA3P13, PADI6, OSTF1P1, MTCO3P4, TUBAP1, AP001342.1, MTND4P5, RP4-810F7.1, CUX2P1, OR2T27, MYCT1, RP11-692C24.3, RP11-338I24.1, PRAMEF22, DEFB132, OR2Y1, IGHV3-32, PRSS3P2, LL22NC03-23C6.15,
TRIM60P5Y, RP11-61D1.3, OR11J2P, MTND1P16, WDR93, CHST9, CD93, IGHVII-40-1, MTND1P15, KLF18, AC138472.4, CEACAMP3, MTND4P4, XXBAC-BPG13B8.11, GPX5, SMIM35, OR52U1P, GSTA12P, OR1L4, IGHV3-16, E2F4P1, RP11-507A3.1, AC009091.1, OR52B1P, YPEL5P1,
LCE6A, MTCO1P47, MOBP, SPTA1, TPPP2, SLC17A4, RP11-638I8.1, WARS2P1, DRC5, JAML, TSPY3, HEMGN, KB-1582A10.2, RP3-407E4.3, ZNF366, USP17L24, USP17L25, USP17L26, RAB9AP5, WDR87, ZFP36, SRARP, SPATA31D4, IGHV3-6, CALCRL,
RP11-216M21.8, SLC13A1, ZSCAN5DP, KRTAP19-7, RP11-61G24.1, CYP2B7P, MTND5P10, CCL4, IFNW1, DNAH8, GOLGA6L22, MTATP6P4, KRT127P, SPEM1, AC018717.2, ZNF519P1, PGLYRP4, MTCYBP27, NBPF13P, GTF2IP2, BCORP1, RP11-638L3.4, ELMO2P1, EMCN, ICAM2,
MTND6P17, OR2W1, RP11-170L3.2, BMS1P17, CT45A5, RP11-813B8.1, OR8A1, MTND4P34, OR2G3, GLRXP1, OR5B2, RP11-510P12.1, RP11-40H19.1, CD40LG, LGALS14, VWF, RP11-118B18.3, RP11-1003J3.1, RP11-508N22.11, OR4D9, TAL1, OPALIN, MTCO3P24, OR7E99P, KRTAP3-4P,
MTND4P1, RP11-597K23.1, RP11-480G7.3, CTB-60E11.11, SPAM1, CTB-88F18.4, MTND1P29, TPD52L3, MTHFD2P2, LIPM, TNIP3, RP11-72M10.7, CYP4F10P, ATP5PDP1, KIF18BP1, CTC-447K7.1, RPS4XP5, OR9M1P, OR52J3, FAM177B, ABCB1, AC008565.1, SIGLECL1, RP11-186O14.7, BPIFA1,
CLEC5A, IGKV2-10, OR4D2, IGHV3-37, OR7E117P, RP11-707M1.9, OR4C10P, OR12D3, FAM216B, RP11-286H14.1, WFDC12, FCGR2C, KRTAP4-6, OR4K17, SSX2, TRAV23DV6, RP11-505K1.1, OAS2, AC005477.1, RP4-560B9.5, DNAJB8, FYB1, TMCO5B, BUD31P1, MS4A14,
KRTAP21-1, FGD5, UMOD, OR1L1, RP11-342M3.2, MTATP6P25, KATNBL1P1, ABCG2, RP11-335L23.2, H2ACP1, RBMY2OP, RP11-321E2.12, VSIG1, ANHX, MTCO3P39, BMS1P8, MTND3P22, OR7A1P, NOSTRIN, MS4A18, KIR2DL4, OR9G1, CD1E, SGPP2, OR2M3,
MTCO2P7, TPTE2P6, AC125634.1, XCR1, NBPF22P, NIP7P1, CLUHP2, RP11-468N14.3, RP11-627K11.5, RP11-701B6.1, NXPE1, OR9L1P, OR4T1P, OR10J7P, OR4N2, RP11-747H12.1, AC012078.2, HSPD1P15, EGR3, AC007322.1, SNRPGP7, IRAG2, CYP19A1, FMO5, SLC4A1APP2
